GO term: cyclin A2-CDK2 complex
Species: Canis lupus familiaris
Database: Gene Ontology annotations
Description: A protein complex consisting of cyclin A2 and cyclin-dependent kinase 2 (CDK2). Cyclins are characterized by periodicity in protein abundance throughout the cell cycle. Cyclin-dependent kinases represent a family of serine/threonine protein kinases that become active upon binding to a cyclin regulatory partner.
Identifier: GO:0097124
Parent terms: is a cyclin-dependent protein kinase holoenzyme complex
Aspect: cellular component
Evidence codes: IBA biological aspect of ancestor; IEA electronic annotation

Genes annotated directly (3):
- CCNA1 (cyclin A1): part of, IBA
- CCNA2 (cyclin A2): part of, IBA; IEA
- CDK2 (cyclin dependent kinase 2): part of, IEA
